virion binding (GO:0046790)
Mus musculus, miEAA, GO Annotations indirect mature

microRNAs (12):
- mmu-miR-340-5p
- mmu-miR-190a-5p
- mmu-miR-329-3p
- mmu-miR-9-5p
- mmu-miR-224-5p
- mmu-miR-539-3p
- mmu-miR-362-3p
- mmu-miR-374c-5p
- mmu-miR-466q
- mmu-miR-218-5p
- mmu-miR-381-3p
- mmu-miR-34b-5p
